Organism: Homo sapiens
Source: Enrichr library Rummagene signatures
Set type: gene sets mined from supplementary tables of open-access papers
Resource: https://rummagene.com/

Labelled up (92):
- ABCB6 (ATP binding cassette subfamily B member 6 (LAN blood group))
- ABHD4 (abhydrolase domain containing 4, N-acyl phospholipase B)
- ABTB1 (ankyrin repeat and BTB domain containing 1)
- AKR1B10 (aldo-keto reductase family 1 member B10)
- AKR1B15 (aldo-keto reductase family 1 member B15)
- AKR1C1 (aldo-keto reductase family 1 member C1)
- AKR1C2 (aldo-keto reductase family 1 member C2)
- AKR1C3 (aldo-keto reductase family 1 member C3)
- AKR1C4 (aldo-keto reductase family 1 member C4)
- APOE (apolipoprotein E)
- ARL2 (ARF like GTPase 2)
- ATP6V0E1 (ATPase H+ transporting V0 subunit e1)
- BLVRB (biliverdin reductase B)
- BNIP3 (BCL2 interacting protein 3)
- BRI3 (brain protein I3)
- CLSTN3 (calsyntenin 3)
- CMBL (carboxymethylenebutenolidase homolog)
- CYP1A1 (cytochrome P450 family 1 subfamily A member 1)
- CYP1A2 (cytochrome P450 family 1 subfamily A member 2)
- CYP1B1 (cytochrome P450 family 1 subfamily B member 1)
- EMC3 (ER membrane protein complex subunit 3)
- EPHX1 (epoxide hydrolase 1)
- FBXO2 (F-box protein 2)
- FOXO4 (forkhead box O4)
- FTH1 (ferritin heavy chain 1)
- FTL (ferritin light chain)
- GDF15 (growth differentiation factor 15)
- GDPD3 (glycerophosphodiester phosphodiesterase domain containing 3)
- GPX2 (glutathione peroxidase 2)
- GSTM3 (glutathione S-transferase mu 3)
- HCFC1R1 (host cell factor C1 regulator 1)
- HEBP2 (heme binding protein 2)
- HMOX1 (heme oxygenase 1)
- IFI27 (interferon alpha inducible protein 27)
- IFI27L1 (interferon alpha inducible protein 27 like 1)
- IFI27L2 (interferon alpha inducible protein 27 like 2)
- IFI30 (IFI30 lysosomal thiol reductase)
- KCNMB4 (potassium calcium-activated channel subfamily M regulatory beta subunit 4)
- LGALS3 (galectin 3)
- MB (myoglobin)
- METTL27 (methyltransferase like 27)
- NEU1 (neuraminidase 1)
- NOS3 (nitric oxide synthase 3)
- NPAS1 (neuronal PAS domain protein 1)
- NPC2 (NPC intracellular cholesterol transporter 2)
- NQO1 (NAD(P)H quinone dehydrogenase 1)
- OSGIN1 (oxidative stress induced growth inhibitor 1)
- PANX2 (pannexin 2)
- PBXIP1 (PBX homeobox interacting protein 1)
- PPIC (peptidylprolyl isomerase C)
- PRDX1 (peroxiredoxin 1)
- PRPH (peripherin)
- PTGR1 (prostaglandin reductase 1)
- RABAC1 (Rab acceptor 1)
- RAP1GAP (RAP1 GTPase activating protein)
- ROM1 (retinal outer segment membrane protein 1)
- RRAGD (Ras related GTP binding D)
- SCPEP1 (serine carboxypeptidase 1)
- SERINC2 (serine incorporator 2)
- SHISA4 (shisa family member 4)
- SLC48A1 (solute carrier family 48 member 1)
- SMARCD3 (SWI/SNF related BAF chromatin remodeling complex subunit D3)
- SMIM1 (small integral membrane protein 1 (Vel blood group))
- SMIM29 (small integral membrane protein 29)
- SMIM5 (small integral membrane protein 5)
- SRXN1 (sulfiredoxin 1)
- SULT1A1 (sulfotransferase family 1A member 1)
- SULT1A2 (sulfotransferase family 1A member 2)
- SULT1A3 (sulfotransferase family 1A member 3)
- SULT1A4 (sulfotransferase family 1A member 4)
- TALDO1 (transaldolase 1)
- TKT (transketolase)
- TMPRSS2 (transmembrane serine protease 2)
- TNNT1 (troponin T1, slow skeletal type)
- TRIM16 (tripartite motif containing 16)
- TRIM16L (tripartite motif containing 16 like (pseudogene))
- TUBA4A (tubulin alpha 4a)
- TXN (thioredoxin)
- UGT1A1 (UDP glucuronosyltransferase family 1 member A1)
- UGT1A10 (UDP glucuronosyltransferase family 1 member A10)
- UGT1A3 (UDP glucuronosyltransferase family 1 member A3)
- UGT1A4 (UDP glucuronosyltransferase family 1 member A4)
- UGT1A5 (UDP glucuronosyltransferase family 1 member A5)
- UGT1A6 (UDP glucuronosyltransferase family 1 member A6)
- UGT1A7 (UDP glucuronosyltransferase family 1 member A7)
- UGT1A8 (UDP glucuronosyltransferase family 1 member A8)
- UGT1A9 (UDP glucuronosyltransferase family 1 member A9)
- ULBP1 (UL16 binding protein 1)
- ULBP2 (UL16 binding protein 2)
- ULBP3 (UL16 binding protein 3)
- VAT1 (vesicle amine transport 1)
- WIPI1 (WD repeat domain, phosphoinositide interacting 1)

Gene list: PMC5323210-oncotarget-07-66003-s003.xlsx-Up CKI1mgVSCtrl 24hr-Gene ID
Study: PMC5323210
